MP_DECREASED_SUSCEPTIBILITY_TO_CHEMICALLY_INDUCED_SKIN_INFLAMMATION
Mus musculus, MSigDB 2026.2.Mm, Mammalian Phenotype Ontology

increased dosage threshold, or reduced or no inflammation of the skin after topical application of chemical irritants

Exact source: MP:0012573

Members (6):
- Card14 (caspase recruitment domain family, member 14)
- Cmtm4 (CKLF-like MARVEL transmembrane domain containing 4)
- Ifnk (interferon kappa)
- Klk6 (kallikrein related-peptidase 6)
- Pla1a (phospholipase A1 member A)
- Zdhhc2 (zinc finger, DHHC domain containing 2)
